GO term: DNA topological change
Species: Saccharomyces cerevisiae S288C
Database: Gene Ontology annotations
Description: The process in which a transformation is induced in the topological structure of a double-stranded DNA helix, resulting in a change in linking number.
Identifier: GO:0006265
Parent terms: is a DNA metabolic process; is a DNA conformation change
Aspect: biological process
Evidence codes: IBA biological aspect of ancestor; IDA direct assay; IEA electronic annotation; IGI genetic interaction; IMP mutant phenotype

Genes annotated directly (12):
- HMO1 (Hmo1p): involved in, IMP PMID:31969709
- MMS4 (Mms4p): involved in, IGI with TOP3 PMID:11139495; IGI with SGS1 PMID:11139495; IGI with TOP2 PMID:11139495; IGI with TOP1 PMID:11139495
- MUS81 (Mus81p): involved in, IGI with TOP3 PMID:11139495; IGI with SGS1 PMID:11139495; IGI with TOP2 PMID:11139495; IGI with TOP1 PMID:11139495
- RAD4 (Rad4p): involved in, IDA PMID:27035942
- RFA1 (replication factor A subunit protein RFA1): involved in, IDA PMID:22885009
- RFA2 (Rfa2p): involved in, IDA PMID:22885009
- RFA3 (Rfa3p): involved in, IDA PMID:22885009
- RMI1 (Rmi1p): involved in, IDA PMID:22885009
- SGS1 (ATP-dependent DNA helicase SGS1): involved in, IDA PMID:22885009
- TOP1 (DNA topoisomerase 1): involved in, IMP PMID:2989818; IDA PMID:6088500; IEA; IBA
- TOP2 (DNA topoisomerase 2): involved in, IMP PMID:31969709; IDA PMID:6088500; IEA
- TOP3 (DNA topoisomerase 3): involved in, IDA PMID:22885009; IEA; IBA
